Factor: Rel (Rel proto-oncogene, NFKB subunit)
Organism: Mus musculus
Source: ChIP-Atlas target genes
Method: ChIP-seq peaks within 1 kb of the transcription start site, averaged over public experiments; at most 1,000 genes are listed

Genes ranked by mean peak score (835):
Asmt, Oasl1, Ccl22, Mab21l3, Nfkbia, Tnfaip3, Grk3, Trim35, Cnpy3, Cxcl9, Dennd4b, Shtn1, Rin3, Dennd4a, N4bp2l1, Slc14a1, Rab43, Plpp1, Maff, Birc3, Furin, Igsf9, Ncf4, BC035044, Itgax,
H2-Q9, H2-Q7, Cxcl10, Zfp91, Lpxn, Cd40, Il27, Cep350, Il15, Rnf38, Gadd45b, Clec4a1, Gpr31b, Stx11, Tnfaip2, Cd74, Denr, Map3k8, Elmod2, Mtmr14, Fyb1, Rgs12, Vmn2r4, Cetn4, Bbs12,
Tmem79, Smg5, Acad9, Iqgap3, Dusp2, Syce1l, Rabgap1l, Tnf, Popdc2, Tmem266, Niban3, Ccnl1, Ube2f, Slfn2, P2rx5, 9130401M01Rik, Rab32, Hivep1, Ifnb1, Mbtd1, Atxn7l1, Or10aa1, Fhit, Skil, H2-Q8,
H2-Q6, Ffar2, Slc15a3, Arhgap17, Gbp5, Slamf8, Pigv, Gpr68, Ehd1, Slc6a12, Pea15a, Cd69, Spop, Slc4a4, Enthd1, Txndc15, Sucnr1, Manbal, Tapbpl, Parp11, Gbp3, Zfp456, M6pr, Trim56, Nfkb2,
Ifi205, Tapbp, Gpr84, Braf, P2ry14, Gbp9, Atp2a2, Dennd5a, Zmynd15, Pde1b, Kmo, Tlr2, Cln3, Apobr, Sppl2a, Exoc3l4, Cdc14a, Creb1, Tnip3, Unc93b1, Sh3bp1, Mcemp1, Zfp84, Tnfsf15, Bcl2a1b,
Il1b, Rap1b, Gm7592, Pgghg, Jak2, Haao, Cd8a, Clec4a2, Clec12a, Lat2, Cfp, Stk10, Slc39a13, Zfp429, Cyp4v3, Sbf2, Bcl2a1c, Il16, Ccdc88b, Or10aa3, Sh3tc1, Stx6, Nlrp1b, Orai2, Nfkb1,
H2-Q4, Thg1l, Dpep2, Bcl2a1d, Tlcd1, Pcnx3, Nek8, Map3k11, Matcap1, Slc2a6, Ms4a7, C1qa, Efna2, Gm38510, Aoah, Sh2b3, Tmem229b, Nfkbid, Sirpa, Gpr141b, Tnfsf13b, Sp110, Camkk2, Bmf, Amz2,
Hint3, Neurl3, Atp6v0a1, Elp5, Ctdnep1, Psmb10, Il18, Bco2, Yju2, Slc39a1, 4833439L19Rik, Erbin, Sdhaf1, Ifnlr1, Tmem39a, Gpr19, Batf2, Aldh3b1, Bcl2a1a, Actn1, Dhx40, Tlr9, Cnksr3, Nadk, Nudt13,
Ier3, Rasgef1b, Lrrc63, Lcp1, Cyba, Klre1, Wdr86, Tor4a, Wdfy4, H2-L, H2-D1, Niban1, Mapk6, Grhl1, Gbp7, Rhog, Itpripl1, Rac2, Psme2, Gcnt4, Nlrp3, Phldb1, Irf5, Abcc1, Etv6,
Usf1, Il12b, 9130008F23Rik, Ebi3, Trex1, Tcof1, Vars1, D17H6S56E-5, Adamts13, Ifi211, Cand1, Treml4, B3galnt2, Itga2b, Rab8b, H2-T22, Gm6034, Arid5a, Tank, Pirb, H2-K1, Pla1a, Cd53, Marchf1, Wfdc21,
Mki67, Ccl5, Tmcc3, P2ry12, Rfx5, Dock10, Ksr1, Dhrs9, Eif5a, Cxcl11, Nudt9, Filip1l, Adprh, Tlx1, Zbtb26, Rabgap1, Ppm1m, Cttnbp2nl, Klrb1b, Nfkbiz, Ifit1bl1, Eps8, Sh3bp2, Spag9, Cep43,
Cxcl2, Gm33989, Agmo, St3gal3, Cd300lf, Pira1, Il6, Ccl4, Csde1, Lilrb4a, Cst3, Ociad1, Erlin2, Cks2, Mon1b, Slfn5, Ninj1, Itga4, Icam1, Ccrl2, Ifi204, Cradd, H2-Eb1, Il4i1, P2ry13,
Sbno2, Mpeg1, Dpp6, Chrdl2, Rel, Oxsm, Tes, Wdfy3, Uhrf1, Pkdcc, Gpr33, Tnfaip8, Map3k7, Ap1s3, Tagap1, Skap2, Slc13a1, Mcur1, Timm44, Picalm, Mmp9, Cep162, Arhgap30, Trim7, Polm,
Itpkc, Rnase6, P2ry6, Hat1, Lair1, Zup1, Tmem106a, Actr3, Ubac2, Oard1, Nfya, Raf1, Ctsz, Xrcc5, Nek9, Isoc1, Cfap126, Nudcd1, Eny2, Arhgef2, C1qc, Lin54, Pnpla3, Ly96, Chrac1,
Ccl12, Pan2, Egln2, Cpeb3, Acod1, Mbnl1, Zfp800, Rsl1, Polr2a, Chst15, Or5v1, Pik3r5, Pbxip1, Map4k2, Rnf14, Zfp658, Tssk6, Ndufa13, Rab5b, Ccnh, Rchy1, Rnf31, Pira2, Hk1, Gpatch2l,
Arid3b, Ttc7, E2f8, Supv3l1, Sirt2, Nfkbib, Endod1, Taf4b, Zcwpw1, Mepce, Melk, Fchsd2, Zfp770, Pde6d, Cops7b, Dek, Il10rb, Sri, Bcl10, Tnfrsf1b, Serhl, Sp140, Sema4a, Tnip1, Nfyb,
Ltv1, Psap, Maz, Dglucy, C1qb, Adgre1, Art3, H2-T10, Mrps21, Prkrip1, Gns, Gosr2, Vav3, Myo18a, Mx2, Rab7b, Fnbp1, Irf2, Milr1, Btg2, Foxp4, Foxp1, Cd274, Bank1, Kansl1,
Ivns1abp, Apobec3, Tet2, Chid1, Cd83, Nr1d1, Trim30c, Dynlt4, P2rx4, Frmd4b, Fcgr4, Napsa, Ift22, Lsm14a, Zfp740, Blnk, Synj1, Naga, Kynu, Tnfaip8l1, Marchf5, Tecr, Crlf2, Rgs9, Myd88,
Gsto2, Soat2, Sac3d1, Kif21b, Ugt1a7c, Ppp1r15a, Plekha4, Ints13, Fgfr1op2, Cdc42, Tor3a, Tnni2, Tesk2, Parp8, Gtpbp1, Gpn3, Fam216a, Plscr1, Gramd2a, Foxh1, Ptpra, Tufm, Lrp10, Kcnj1, Ifrd1,
Parp10, Klhl24, Tfe3, Ly9, Pgap6, Fcgr3, Cyld, Tlr4, B2m, Arhgap27, Ptpn22, Zfand3, Mvp, Mrpl17, Ifna14, BC147527, Gm19345, Pla2g4a, Paqr8, Smpd3, Rad9a, Gpr82, Tbc1d1, Tlr3, Ddx6,
Gbp2, Gabpb1, Znrf1, Ptpn3, Lrch4, Washc1, Ppp1r18, Or2d2b, Arhgap22, Slamf9, Nudt17, Ccl3, Il23a, Kctd12, Cd44, Afg2b, Mideas, Dmpk, Rnf122, Phf11b, Nfkbie, Zfp617, Fabp1, Ms4a6d, Parvg,
Fes, Zfhx2, Oasl2, Gusb, Got1, Pik3cg, Ifrd2, Fadd, Rmi1, Il18rap, Hnrnpk, Grap, Atmin, Tasl2, Rhoh, Nqo2, Cyp8b1, Ms4a6c, Kcnab1, Gfi1b, Nr2c2ap, Jund, Fam241a, Clec4b1, Aasdh,
Wrap53, Trp53, Ube2d2a, Rcbtb2, Nckap1l, Cfb, Nfe2l1, Slc38a7, Gpd2, Blvrb, Ifitm3, Ifngr1, H2-Q10, Clptm1l, Zbtb10, Hacd2, Esyt3, Atr, 1700065D16Rik, Tgif1, Il7r, Gbp4, Slc17a8, Fbxl20, Tmem63b,
Rps2, Mrpl14, Jdp2, Fcer1g, Siglecf, Whamm, Rela, Bmyc, Prr14, Nhlrc3, Klrk1, Zswim4, Patl1, Lrp11, Dcp2, Wnt1, C3ar1, 9430069I07Rik, Uap1, Syne2, Casp8, Nrp2, Gpr176, Letm2, Cnp,
Tet3, Serpina3g, Ulbp1, Tap1, Slc3a2, Psmb9, Tmem258, Grcc10, Fen1, Cd82, Spdl1, Slfn8, Sema4c, Rnf213, Pilrb1, Nr3c1, Txnip, Srp54c, Srp54b, Prdm2, Ppp1r11, Smc4, Nox1, Lrrk2, Ift80,
Gpr18, Gm17455, Fus, D16Ertd472e, Cyfip1, Borcs6, Rps27a, Ino80c, Ikbke, Clhc1, Wdr36, Setd1b, H2-Ob, Ube2d3, Jak3, Ccdc71, Anxa4, Plek, Emp3, Tnfsf9, Fancc, Atad2b, Tagap, Pcdh7, Ms4a4c,
Ido1, Ibtk, Rnd1, Cd84, Runx1, Pon2, Slc68a1, Erc1, Zc3hav1, Ubl7, Tlr11, Syngr2, Stxbp1, Sh3bp5, Sfmbt1, Pstpip2, Lrrfip1, Aebp2, Zfp317, Ms4a14, Letm1, Tspan8, Ptp4a2, Asap1, Sh3bp4,
Rgs7, Hsd11b2, Tamalin, Irf1, Hpgds, Ablim2, Katna1, H2-M3, Cbx1, Zfp821, Ist1, Mt1, Wrnip1, Phf23, Adamts4, Syk, Got2, Traf3ip2, Rnf13, Zfp811, Ppp1r16a, Flt4, Csf1r, Cltc, Abtb3,
Tasl, Casp4, Zhx2, Zfp719, Erich1, Dph5, Atp8b4, Akap10, Clpx, Timd2, Tcf19, Ndrg1, Hspa12a, Eno4, Cchcr1, Tpm3, Ndufaf3, Cyrib, Gramd1a, Polr1f, Stard4, Sde2, 9930111J21Rik2, Zfp111, Snx10,
Ptdss2, Krtap5-25, Capn5, 2410002F23Rik, Htr7, Cyth1, Ppp2r5e, Mlkl, Med21, Cep63, Anapc13, Ube2l6, Synpo, Mtrf1l, Ankhd1, Rras, Pcnx1, Cebpg, Bbc3, Atl3, Stip1, Fth1, Atg10, Ttc17, Noct,
Grap2, Gna13, Dcaf11, Isg20, Dnmbp, Tbl1x, Rab12, Mpc1, Ciita, Casp2, Ifngr2, Asl, Adam19, Vwa1, Cytip, Upf1, Gdpd5, Acsl5, Slamf6, Serpina3f, Eml6, Tmem192, Sipa1l1, Klf10, Serpinb12,
Zc3h7a, Srp54a, Pex2, Smim15, Map3k5, Hdgf, Tcirg1, Med13, Lgals9, Eif6, Cisd3, Tbck, Mmp25, Insig1, Dynlt1f, Dynlt1c, Aimp1, H4c12, Smg7, Ints3, Nbeal1, Dtx4, Sh3glb1, Serpinb9, Drap1,
Dnajc10, AI837181, Zfp780b, Tlr12, Ppm1d, Plin2, Faf2, Arhgap24, Phtf1, Hk3, Gbp8, Spi1, Ccl2, Gm5431, Lims1, Ccr1, Cass4, Havcr2, Anxa7, Pus1, Irag2, Ddit3, Piezo1, Map4k1, Eif3k,
Foxp3, Il2, Bach2, Bcl2l1, Grm3, Rorc, Insc, Il12a, Ezh2, Csf2
